Organism: Homo sapiens
Source: CellMarker 2.0
Tissue: Ovary
Condition: normal

Marker genes (7):
- CD14 (CD14 molecule): experiment (PMID 28111004)
- CD19 (CD19 molecule): experiment (PMID 28111004)
- CD3: experiment (PMID 28111004)
- CD53 (CD53 molecule): experiment (PMID 31320652)
- CXCR4 (C-X-C motif chemokine receptor 4): experiment (PMID 31320652)
- MS4A1 (membrane spanning 4-domains A1): reported as CD20; experiment (PMID 28111004)
- NCAM1 (neural cell adhesion molecule 1): reported as CD56; experiment (PMID 28111004)

Cell type: Immune cell, Ovary
Cell Ontology: CL:0000738
Papers: Single cell sequencing reveals heterogeneity within ovarian cancer epithelium and cancer associated stromal cells. Gynecologic oncology 2017 (PMID 28111004) | Single-cell reconstruction of follicular remodeling in the human adult ovary. Nature communications 2019 (PMID 31320652)
